embryonic polarity variant
Caenorhabditis elegans, WormBase phenotype annotations

Contents or structures of an embryonic cell are not restricted/localized to the same positions (or poles) compared with control animals.

Identifier: WBPhenotype:0000034
Parent terms: is a embryonic development variant
Child terms with annotated genes: actomyosin contractility defective (3)

Genes whose perturbation gives this phenotype (24):
- cdc-26 (Anaphase-promoting complex subunit CDC26): (RNAi) WBPaper00029199
- cdc-42 (Cell division control protein 42 homolog): (RNAi) WBPaper00028408; (RNAi) WBPaper00004654
- cyp-31A2 (CYtochrome P450 family): (RNAi) WBPaper00033072
- ect-2 (Protein ECT2): (RNAi) WBPaper00028408
- emb-8 (NADPH--cytochrome P450 reductase): (RNAi) WBPaper00024324
- fasn-1 (Fatty acid synthase): (RNAi) WBPaper00024324
- fzy-1 (WD repeat-containing protein fzy-1): (RNAi) WBPaper00005095
- gna-2 (glucosamine-phosphate N-acetyltransferase): (allele) WBPaper00028588
- mat-3 (Cell division cycle protein 23 homolog): (RNAi) WBPaper00005095
- mlc-4 (Myosin regulatory light chain): (RNAi) WBPaper00003624
- par-1 (Serine/threonine-protein kinase par-1): (allele) WBPaper00035176
- par-2 (RING-type domain-containing protein): (RNAi) WBPaper00006387
- par-5 (14-3-3 domain-containing protein;14-3-3-like protein 1): (allele) WBPaper00005079; (RNAi) WBPaper00005079
- par-6 (Partitioning defective protein 6): (RNAi) WBPaper00040325
- pkc-3 (Protein kinase C-like 3): (RNAi) WBPaper00003228
- pod-1 (Coronin-7): (RNAi) WBPaper00003758
- rab-11.1 (Ras-related protein rab-11.1): (RNAi) WBPaper00038375
- rho-1 (Ras-like GTP-binding protein rhoA): (RNAi) WBPaper00028408
- sep-1 (Separin homolog sep-1): (RNAi) WBPaper00005095
- spd-2 (Spindle-defective protein 2): (RNAi) WBPaper00024346
- spd-5 (Spindle-defective protein 5): (RNAi) WBPaper00024346
- tbb-2 (Tubulin beta-2 chain): (RNAi) WBPaper00038375
- ubq-2 (Ubiquitin): (RNAi) WBPaper00005095
- zyg-9 (Zygote defective protein 9): (RNAi) WBPaper00038375

Further genes annotated to more specific terms (3):
rga-3, par-4, ced-5
